regulation of secondary heart field cardioblast proliferation
Bos taurus, Gene Ontology annotations

Any process that modulates the frequency, rate or extent of cardioblast proliferation in the second heart field. A cardioblast is a cardiac precursor cell. It is a cell that has been committed to a cardiac fate, but will undergo more cell division rather than terminally differentiating. The secondary heart field is the region of the heart that will form the majority of the mesodermal component of the right ventricle, the arterial pole (outflow tract) and the venous pole (inflow tract).

Identifier: GO:0003266
Synonyms: regulation of second heart field cardioblast proliferation; regulation of SHF cardioblast proliferation
Parent terms: is a regulation of cardioblast proliferation
Aspect: biological process
Evidence codes: IEA electronic annotation

Genes annotated directly (1):
- HAND2 (heart and neural crest derivatives expressed 2): involved in, IEA
